microRNA set: GO0004842 ubiquitin protein ligase activity
Species: Mus musculus
Database: miEAA, miRWalk GO mature

microRNAs (43):
mmu-let-7a-5p, mmu-let-7b-5p, mmu-let-7e-5p, mmu-miR-106a-5p, mmu-miR-124-3p, mmu-miR-125a-5p, mmu-miR-125b-5p, mmu-miR-128-3p, mmu-miR-136-5p, mmu-miR-140-5p, mmu-miR-146a-5p, mmu-miR-149-5p, mmu-miR-15a-5p, mmu-miR-17-5p, mmu-miR-181a-5p, mmu-miR-190a-5p, mmu-miR-19b-3p, mmu-miR-200b-3p, mmu-miR-20b-5p, mmu-miR-21a-5p, mmu-miR-223-3p, mmu-miR-23a-3p, mmu-miR-24-3p, mmu-miR-25-3p, mmu-miR-26a-5p,
mmu-miR-297a-5p, mmu-miR-298-5p, mmu-miR-301b-3p, mmu-miR-30e-5p, mmu-miR-324-3p, mmu-miR-340-5p, mmu-miR-34b-5p, mmu-miR-351-5p, mmu-miR-362-5p, mmu-miR-425-5p, mmu-miR-451a, mmu-miR-466h-5p, mmu-miR-483-3p, mmu-miR-541-5p, mmu-miR-758-3p, mmu-miR-7b-5p, mmu-miR-9-5p, mmu-miR-92a-3p
